Organism: Homo sapiens
Source: miEAA, NPInter mature

microRNAs (151):
hsa-miR-764, hsa-miR-4261, hsa-miR-191-3p, hsa-miR-612, hsa-miR-4311, hsa-miR-3074-3p, hsa-miR-582-3p, hsa-miR-25-3p, hsa-miR-425-3p, hsa-miR-145-3p, hsa-miR-3126-3p, hsa-miR-668-3p, hsa-miR-219a-2-3p, hsa-miR-548q, hsa-miR-493-3p, hsa-miR-146b-3p, hsa-miR-507, hsa-miR-185-3p, hsa-miR-1284, hsa-miR-4320, hsa-miR-181a-2-3p, hsa-miR-2115-3p, hsa-miR-107, hsa-miR-514b-3p, hsa-miR-542-3p,
hsa-miR-518c-3p, hsa-miR-888-3p, hsa-miR-33a-3p, hsa-miR-664a-3p, hsa-miR-943, hsa-miR-126-3p, hsa-miR-4256, hsa-miR-103a-2-5p, hsa-miR-374b-3p, hsa-miR-587, hsa-miR-767-3p, hsa-miR-483-3p, hsa-miR-335-3p, hsa-miR-1468-5p, hsa-miR-181d-5p, hsa-miR-935, hsa-miR-1208, hsa-miR-556-3p, hsa-miR-539-5p, hsa-miR-1260b, hsa-miR-4275, hsa-miR-196a-3p, hsa-miR-92b-3p, hsa-miR-623, hsa-miR-216a-3p,
hsa-miR-29b-2-5p, hsa-miR-302d-3p, hsa-miR-4298, hsa-miR-32-3p, hsa-miR-758-3p, hsa-miR-513a-3p, hsa-miR-98-5p, hsa-miR-3162-5p, hsa-miR-302b-3p, hsa-miR-4289, hsa-miR-466, hsa-miR-152-3p, hsa-miR-3130-3p, hsa-miR-3125, hsa-miR-448, hsa-miR-381-3p, hsa-miR-200b-3p, hsa-miR-532-3p, hsa-miR-629-3p, hsa-miR-146a-3p, hsa-miR-4307, hsa-miR-1252-5p, hsa-miR-29c-3p, hsa-miR-140-3p, hsa-miR-500a-3p,
hsa-miR-367-3p, hsa-miR-1305, hsa-miR-562, hsa-miR-875-3p, hsa-miR-7-2-3p, hsa-miR-106a-3p, hsa-miR-580-3p, hsa-miR-617, hsa-miR-331-3p, hsa-miR-1267, hsa-miR-3145-3p, hsa-miR-3147, hsa-miR-889-3p, hsa-miR-136-3p, hsa-miR-491-3p, hsa-miR-1255a, hsa-miR-138-2-3p, hsa-miR-498-5p, hsa-miR-4306, hsa-miR-568, hsa-miR-4282, hsa-miR-374a-3p, hsa-miR-495-3p, hsa-miR-181b-5p, hsa-miR-586,
hsa-miR-205-3p, hsa-miR-494-3p, hsa-miR-1260a, hsa-miR-508-3p, hsa-miR-3166, hsa-miR-502-3p, hsa-miR-4252, hsa-miR-635, hsa-miR-139-3p, hsa-miR-548g-3p, hsa-miR-1255b-5p, hsa-miR-656-3p, hsa-miR-363-3p, hsa-miR-4286, hsa-miR-300, hsa-miR-129-2-3p, hsa-miR-3123, hsa-miR-137-3p, hsa-miR-1285-3p, hsa-miR-196b-3p, hsa-miR-410-3p, hsa-miR-1302, hsa-miR-574-3p, hsa-miR-557, hsa-miR-324-3p,
hsa-miR-593-3p, hsa-miR-501-3p, hsa-miR-188-3p, hsa-miR-552-3p, hsa-miR-660-5p, hsa-miR-887-3p, hsa-miR-1278, hsa-miR-4287, hsa-miR-645, hsa-miR-653-5p, hsa-miR-877-3p, hsa-miR-579-3p, hsa-miR-92a-1-5p, hsa-miR-429, hsa-miR-744-3p, hsa-miR-148b-3p, hsa-miR-3189-3p, hsa-miR-2355-5p, hsa-miR-150-3p, hsa-miR-200c-3p, hsa-miR-514a-3p, hsa-miR-590-3p, hsa-miR-148a-3p, hsa-miR-452-3p, hsa-miR-29a-3p,
hsa-miR-597-5p

microRNA set: BASP1
